Organism: Homo sapiens
Source: miEAA, miRWalk GO mature

microRNAs (69):
hsa-let-7a-5p, hsa-let-7b-5p, hsa-let-7d-5p, hsa-miR-1-3p, hsa-miR-10b-5p, hsa-miR-122-5p, hsa-miR-124-3p, hsa-miR-125a-5p, hsa-miR-125b-5p, hsa-miR-1285-3p, hsa-miR-130b-3p, hsa-miR-132-3p, hsa-miR-148a-3p, hsa-miR-148b-3p, hsa-miR-150-5p, hsa-miR-153-3p, hsa-miR-155-5p, hsa-miR-15a-5p, hsa-miR-16-5p, hsa-mir-186, hsa-miR-186-5p, hsa-miR-18a-3p, hsa-miR-191-5p, hsa-miR-192-5p, hsa-miR-193b-3p,
hsa-miR-197-3p, hsa-miR-21-5p, hsa-miR-214-3p, hsa-miR-215-5p, hsa-miR-218-5p, hsa-miR-221-3p, hsa-miR-222-3p, hsa-miR-24-3p, hsa-miR-25-3p, hsa-miR-26a-5p, hsa-miR-26b-5p, hsa-miR-27a-3p, hsa-miR-27b-3p, hsa-miR-30a-5p, hsa-miR-30c-5p, hsa-miR-30d-5p, hsa-miR-320a-3p, hsa-miR-324-5p, hsa-miR-328-3p, hsa-miR-331-3p, hsa-miR-335-5p, hsa-miR-34a-5p, hsa-miR-374b-5p, hsa-miR-377-3p, hsa-miR-378a-3p,
hsa-miR-380-5p, hsa-miR-409-3p, hsa-miR-423-3p, hsa-miR-454-3p, hsa-miR-484, hsa-miR-485-5p, hsa-miR-503-5p, hsa-miR-504-5p, hsa-miR-605-5p, hsa-miR-608, hsa-miR-612, hsa-miR-615-3p, hsa-miR-616-5p, hsa-miR-7-5p, hsa-miR-877-5p, hsa-miR-9-5p, hsa-miR-93-5p, hsa-miR-96-5p, hsa-miR-98-5p

microRNA set: GO0005507 copper ion binding
